Organism: Homo sapiens
Source: ChEA3 tissue library, brain
Content: genes co-expressed with the factor in samples of this tissue

Co-expressed genes (300):
MYOF, CAVIN1, TLN1, MYO1C, MYH9, GANAB, P4HB, FLNA, ACTN1, ACTN4, NIBAN2, GJD3, SHC1, FN1, FLNB, EIF4G1, WDR1, PIEZO1, COL5A2, EHD2, ITGB1, LASP1, FBN1, KIRREL1, LOXL2,
LAMB1, THBS1, PKM, TPM4, HDLBP, RRBP1, TGFBR2, PTGER2, EHBP1L1, GALNT2, CALR, LAMC1, SLC4A2, MSN, PXDN, TRAM2, PLAU, RTL3, CCN1, IGFBP4, PDGFRB, ECE1, CXCL12, ABCC1, VCL,
FSTL1, NID2, ITPR3, FLNC, SCARF2, G6PD, SEC61A1, CAPN2, CAV1, ASPH, SERPINH1, COL12A1, FKBP10, COL5A1, TGFB1, SYDE1, ITGA3, MYL9, TNFRSF12A, LRRC59, TXNDC5, PFN1, SLC16A3, COL6A2, PLOD2,
TAGLN2, KRT80, EFEMP2, MARVELD1, PRKCSH, OSMR, CHPF2, CRIM1, PLEC, CCND1, PLXND1, COL18A1, GALNT10, TPM2, AHNAK, SBNO2, TNFRSF1A, ITGA5, PAPSS2, RP11-443P15.2, NID1, ADGRA2, PXN, TWIST2, IRAK1,
ERGIC1, ANPEP, COL1A2, S100A11, WNT5A, QSOX1, SURF4, PDIA3, IL1R1, CTB-60B18.22, PVR, FURIN, BLTP2, LGALS1, CPA4, ZNF469, CGB7, RAVER1, COPZ2, BCL9L, LMNB2, ETS1, LAMB2, TXNRD1, RHOC,
CKAP4, LOX, TNFRSF10D, PLP2, SERPINE1, ISY1-RAB43, PLEKHG4, CD109, IGF2R, YAP1, NQO1, HDGF, SDC4, PERM1, AHR, ERRFI1, RRAS, IL24, MLPH, PTBP1, ANKRD52, TGM2, CNN2, CNOT12, LTBP2,
PLXNB2, HEG1, CSF1, RP11-350J20.9, FBLN2, HSPG2, ADAMTS12, TCIRG1, XXBAC-BPG246D15.9, LRP10, EMP3, CLIC4, S100A16, GNG12, PDIA4, CD151, FOSL2, RARG, DDR2, EIF3B, TBX18, TNS3, ZYX, PALM2AKAP2, FLII,
TGFBI, KDELR2, ADAMTSL1, ANXA1, TMCO4, PEAR1, COL4A2, TSPAN4, PERP, PLOD1, CCDC80, TBC1D2B, BDKRB2, PTK7, TRIM28, SND1, LAMP1, PLS3, ELK3, ELF4, COL6A3, SPARC, MMP2, HSP90B1, NNMT,
COL7A1, LOXL1, COL6A1, MMP14, GRN, KHSRP, NT5E, TBC1D2, KIFC3, ADAMTS15, SQSTM1, FOXL1, TAP2, PPAN-P2RY11, LRP5, NFKB2, KRTAP2-3, NOTCH3, GNAI2, AGRN, TAGLN, NACC1, RHOD, TBX3, LIF,
GREM1, RIC8A, SLC7A5, IQGAP1, CDKN2A, SLC39A7, COL1A1, CSPG4, JPH2, AKT1, FOXF1, MGAT4B, LTBP4, KDELR3, ATAD3A, BMP1, EMILIN1, NDST1, LMF2, TSSK5P, PRSS23, VASN, TMED9, S100A6, HMGA1,
FBN2, CTD-2228K2.1, CERS2, ALCAM, S100A3, PRRX1, TIMP2, VCP, FSTL3, GPRC5A, SLC12A4, FOSL1, MLEC, SEC24D, PDLIM7, CCN2, MSC, MCL1, ITGB3, CFH, AC090094.1, CAP1, U2AF2, TPD52L2, IGFBP6,
SLC1A5, EPHA2, ESYT1, PARVA, ARHGDIA, DAG1, VIM, MEGF6, TMEM214, SZRD1, MXRA5, FOXC2, TNFRSF10B, CAST, SH3BP4, SLC34A3, PHLDB2, SQOR, ARPC1B, EMP1, FAM114A1, SNAI2, ARFGAP1, HNRNPUL2-BSCL2, TUBB4B

Transcription factor: SMAD3 (SMAD family member 3)
